# Breast_Bienkowska09_103genes

Organism: Homo sapiens
Source: GeneSigDB
Tissue: Breast
Study organism: Human
Platform: affy_U133Plus2
Source paper: PMID 19699293, TableS31

Table S3. List of 103 probes and their corresponding Entrez gene ids and Symbols. Those probes were selected as predictive of breast cancer progression to metastasis. 

Genes (82):
- MMP9 (matrix metallopeptidase 9)
- AKR7A3 (aldo-keto reductase family 7 member A3)
- FGF18 (fibroblast growth factor 18)
- KIAA1549L (KIAA1549 like)
- PFKP (phosphofructokinase, platelet)
- LHX6 (LIM homeobox 6)
- BTG3 (BTG anti-proliferation factor 3)
- IFITM1 (interferon induced transmembrane protein 1)
- AGR2 (anterior gradient 2, protein disulphide isomerase family member)
- PTGER3 (prostaglandin E receptor 3)
- MB (myoglobin)
- CCNE2 (cyclin E2)
- FBP1 (fructose-bisphosphatase 1)
- CA9 (carbonic anhydrase 9)
- HMGB3 (high mobility group box 3)
- PRAME (PRAME nuclear receptor transcriptional regulator)
- CLSTN2 (calsyntenin 2)
- UROS (uroporphyrinogen III synthase)
- RERGL (RERG like)
- SCUBE2 (signal peptide, CUB domain and EGF like domain containing 2)
- TBX3 (T-box transcription factor 3)
- NDC80 (NDC80 kinetochore complex component)
- NUSAP1 (nucleolar and spindle associated protein 1)
- TMEM45A (transmembrane protein 45A)
- CENPN (centromere protein N)
- TCIM (transcriptional and immune response regulator)
- IGFBP5 (insulin like growth factor binding protein 5)
- LAGE3 (L antigen family member 3)
- TBC1D9 (TBC1 domain family member 9)
- CDC25B (cell division cycle 25B)
- ECI2 (enoyl-CoA delta isomerase 2)
- TGFB3 (transforming growth factor beta 3)
- RAB27B (RAB27B, member RAS oncogene family)
- CTPS1 (CTP synthase 1)
- PARG (poly(ADP-ribose) glycohydrolase)
- RAB6B (RAB6B, member RAS oncogene family)
- CWH43 (cell wall biogenesis 43 C-terminal homolog)
- LRIG1 (leucine rich repeats and immunoglobulin like domains 1)
- GSTM3 (glutathione S-transferase mu 3)
- FST (follistatin)
- TSPYL5 (TSPY like 5)
- WDR35 (WD repeat domain 35)
- OPN3 (opsin 3)
- ALDH3A2 (aldehyde dehydrogenase 3 family member A2)
- SEC14L2 (SEC14 like lipid binding 2)
- INAVA (innate immunity activator)
- FAM110B (family with sequence similarity 110 member B)
- CCDC74B (coiled-coil domain containing 74B)
- VEGFA (vascular endothelial growth factor A)
- NPY1R (neuropeptide Y receptor Y1)
- BIRC5 (baculoviral IAP repeat containing 5)
- XTBD1 (XRN2 binding domain containing 1)
- PRR5 (proline rich 5)
- CCNB2 (cyclin B2)
- INPP5J (inositol polyphosphate-5-phosphatase J)
- RPL39L (ribosomal protein L39 like)
- MS4A7 (membrane spanning 4-domains A7)
- CALCR (calcitonin receptor)
- MATN3 (matrilin 3)
- MGAT4A (alpha-1,3-mannosyl-glycoprotein 4-beta-N-acetylglucosaminyltransferase A)
- NUP210 (nucleoporin 210)
- CD109 (CD109 molecule)
- EBF4 (EBF transcription factor 4)
- STX1A (syntaxin 1A)
- TK1 (thymidine kinase 1)
- CPZ (carboxypeptidase Z)
- ITGBL1 (integrin subunit beta like 1)
- USP1 (ubiquitin specific peptidase 1)
- TCN1 (transcobalamin 1)
- SLC16A5 (solute carrier family 16 member 5)
- TM4SF1 (transmembrane 4 L six family member 1)
- RAD21 (RAD21 cohesin complex component)
- ASPM (assembly factor for spindle microtubules)
- GNAZ (G protein subunit alpha z)
- SND1 (staphylococcal nuclease and tudor domain containing 1)
- HSD17B14 (hydroxysteroid 17-beta dehydrogenase 14)
- SLC37A1 (solute carrier family 37 member 1)
- CTSV (cathepsin V)
- ARHGEF5 (Rho guanine nucleotide exchange factor 5)
- KIF14 (kinesin family member 14)
- CELSR1 (cadherin EGF LAG seven-pass G-type receptor 1)
- TESMIN (testis expressed metallothionein like protein)
